# TOLLIP

Organism: Homo sapiens
Source: miEAA, miRTarBase mature

microRNAs (20):
hsa-miR-1203, hsa-miR-1225-3p, hsa-miR-130b-3p, hsa-miR-149-3p, hsa-miR-193b-3p, hsa-miR-205-5p, hsa-miR-2467-5p, hsa-miR-3188, hsa-miR-3975, hsa-miR-4485-5p, hsa-miR-4649-3p, hsa-miR-4728-5p, hsa-miR-485-5p, hsa-miR-544b, hsa-miR-6078, hsa-miR-6785-5p, hsa-miR-6805-5p, hsa-miR-6883-5p, hsa-miR-6884-5p, hsa-miR-93-5p
